GO term: DNA metabolic process
Species: Sus scrofa
Database: Gene Ontology annotations
Description: Any cellular metabolic process involving deoxyribonucleic acid. This is one of the two main types of nucleic acid, consisting of a long, unbranched macromolecule formed from one, or more commonly, two, strands of linked deoxyribonucleotides.
Identifier: GO:0006259
Synonyms: cellular DNA metabolism; DNA metabolism
Parent terms: is a nucleic acid metabolic process
Child terms with annotated genes: telomere maintenance (62); DNA double-strand break processing (14); DNA strand displacement (1); formation of extrachromosomal circular DNA (4); DNA replication (147); DNA topological change (8); DNA replication initiation (21); DNA repair (351); base-excision repair, AP site formation (3); base-excision repair, gap-filling (3); nucleotide-excision repair, DNA gap filling (5); DNA damage tolerance (26); DNA modification (10); DNA catabolic process (22); DNA recombination (164); DNA integration (7); DNA strand elongation (18); mitochondrial DNA metabolic process (11); DNA replication, Okazaki fragment processing (2); meiotic DNA double-strand break formation (7); DNA strand invasion (4); DNA protection (4); maintenance of DNA repeat elements (4); DNA-templated DNA replication maintenance of fidelity (47); resolution of DNA recombination intermediates (8); DNA biosynthetic process (199); G-quadruplex DNA formation (1); DNA strand resection involved in replication fork processing (5); chromosomal 5-methylcytosine DNA demethylation pathway (3)
Aspect: biological process
Further genes annotated only to more specific terms: 626
Evidence codes: IEA electronic annotation

Genes annotated directly: involved in, IEA (33):
A0A287A0G8, A0A287BQB1, A0A5G2RLT5, A0A8D0NER3, A0A8W4FLR5, A0A8W4FNM3, ACTR5, DMC1, DNA2, DNASE1L2, DNASE2, DNASE2B, DNTT, EXOSC3, EXOSC6, F8S321, HMGB3, INO80, MYO18A, NYNRIN, POLB, POLE, POLE2, POLG, POLM,
RAD51, REV3L, RNF168, SPO11, TOP2A, TOP2B, TREX1, WRN
